NDST4
Homo sapiens, miEAA, miRTarBase mature

microRNAs (8):
hsa-miR-548n hsa-miR-548l hsa-miR-200a-3p hsa-miR-141-3p hsa-miR-548t-5p hsa-miR-302c-5p hsa-miR-548az-5p hsa-miR-526b-5p
